Organism: Xenopus laevis
Source: Gene Ontology annotations
Aspect: molecular function
Evidence codes: IEA electronic annotation

Genes annotated directly: enables, IEA (5):
bicd1.S, bicd2.L, bicd2.S, bicd1.L, baiap2.L

GO term: cytoskeletal adaptor activity
The binding activity of a protein that brings together a cytoskeletal protein (either a microtubule or actin filament, spindle pole body, or protein directly bound to them) and one or more other molecules, permitting them to function in a coordinated way.
Identifier: GO:0008093
Parent terms: is a protein-macromolecule adaptor activity
